microRNA set: chromosome, centromeric core domain (GO:0034506)
Species: Homo sapiens
Database: miEAA, GO Annotations indirect mature

microRNAs (134):
hsa-miR-1-3p, hsa-miR-1226-3p, hsa-miR-124-3p, hsa-miR-1289, hsa-miR-1305, hsa-miR-148a-3p, hsa-miR-148b-3p, hsa-miR-152-3p, hsa-miR-153-5p, hsa-miR-182-5p, hsa-miR-1825, hsa-miR-191-5p, hsa-miR-192-5p, hsa-miR-196a-5p, hsa-miR-196b-5p, hsa-miR-210-3p, hsa-miR-22-3p, hsa-miR-2277-3p, hsa-miR-298, hsa-miR-29a-5p, hsa-miR-29c-3p, hsa-miR-302b-5p, hsa-miR-302c-5p, hsa-miR-3131, hsa-miR-3198,
hsa-miR-330-3p, hsa-miR-331-3p, hsa-miR-335-3p, hsa-miR-3622a-3p, hsa-miR-3622b-3p, hsa-miR-3648, hsa-miR-3688-3p, hsa-miR-3690, hsa-miR-3692-3p, hsa-miR-378a-3p, hsa-miR-378b, hsa-miR-378c, hsa-miR-378d, hsa-miR-378e, hsa-miR-378f, hsa-miR-378h, hsa-miR-378i, hsa-miR-3911, hsa-miR-3935, hsa-miR-3978, hsa-miR-422a, hsa-miR-424-3p, hsa-miR-4294, hsa-miR-4308, hsa-miR-4309,
hsa-miR-4422, hsa-miR-4520-2-3p, hsa-miR-4529-3p, hsa-miR-4535, hsa-miR-4635, hsa-miR-4668-5p, hsa-miR-4705, hsa-miR-4709-3p, hsa-miR-4713-5p, hsa-miR-4717-3p, hsa-miR-4776-5p, hsa-miR-4785, hsa-miR-4802-3p, hsa-miR-484, hsa-miR-492, hsa-miR-5093, hsa-miR-511-3p, hsa-miR-548a-5p, hsa-miR-548ab, hsa-miR-548ad-3p, hsa-miR-548ad-5p, hsa-miR-548ae-3p, hsa-miR-548ae-5p, hsa-miR-548ah-3p, hsa-miR-548aj-3p,
hsa-miR-548aj-5p, hsa-miR-548ak, hsa-miR-548am-3p, hsa-miR-548am-5p, hsa-miR-548ap-5p, hsa-miR-548aq-3p, hsa-miR-548aq-5p, hsa-miR-548ar-5p, hsa-miR-548as-5p, hsa-miR-548au-5p, hsa-miR-548av-5p, hsa-miR-548ay-5p, hsa-miR-548b-5p, hsa-miR-548bb-5p, hsa-miR-548c-5p, hsa-miR-548d-5p, hsa-miR-548f-5p, hsa-miR-548g-5p, hsa-miR-548h-5p, hsa-miR-548i, hsa-miR-548j-3p, hsa-miR-548j-5p, hsa-miR-548k, hsa-miR-548l, hsa-miR-548m,
hsa-miR-548o-5p, hsa-miR-548p, hsa-miR-548w, hsa-miR-548x-3p, hsa-miR-548x-5p, hsa-miR-548y, hsa-miR-5582-3p, hsa-miR-5589-3p, hsa-miR-559, hsa-miR-562, hsa-miR-5689, hsa-miR-5696, hsa-miR-579-3p, hsa-miR-615-3p, hsa-miR-629-3p, hsa-miR-6503-3p, hsa-miR-659-5p, hsa-miR-664b-3p, hsa-miR-6765-3p, hsa-miR-6801-3p, hsa-miR-6810-3p, hsa-miR-6821-3p, hsa-miR-6825-5p, hsa-miR-6861-3p, hsa-miR-6867-3p,
hsa-miR-6869-3p, hsa-miR-7-5p, hsa-miR-7847-3p, hsa-miR-7850-5p, hsa-miR-8054, hsa-miR-8083, hsa-miR-9-5p, hsa-miR-92a-3p, hsa-miR-96-3p
